Set: beta-D-Fructose
Species: Homo sapiens
Database: Harmonizome dataset MW Enzyme Metabolite Associations
Link: https://www.kegg.jp/entry/C00095
Set type: metabolite
Association: protein-metabolite associations from low-throughput or high-throughput metabolomics studies
Measurement: association by data aggregation

Genes (8):
KHK HK2 HK3 GAA MGAM SI HK1 SORD
